Set: NCIH2141
Species: Homo sapiens
Database: Harmonizome dataset CCLE Cell Line Gene Mutation Profiles
Description: disease: carcinoma; small cell lung cancer (lung primary) (Cell Line Ontology, CLO_0008058)
Set type: cell line
Association: gene-cell line associations by mutation of gene in cell line
Measurement: gene mutation by hybrid capture sequencing

Genes (118):
- AAK1 (AP2 associated kinase 1)
- ABCC4 (ATP binding cassette subfamily C member 4 (PEL blood group))
- ABI1 (abl interactor 1)
- ADAM17 (ADAM metallopeptidase domain 17)
- ADAM28 (ADAM metallopeptidase domain 28)
- ADAMTS20 (ADAM metallopeptidase with thrombospondin type 1 motif 20)
- ADAMTSL3 (ADAMTS like 3)
- ADGRG4 (adhesion G protein-coupled receptor G4)
- AKAP12 (A-kinase anchoring protein 12)
- AKAP9 (A-kinase anchoring protein 9)
- ALPK2 (alpha kinase 2)
- AMER1 (APC membrane recruitment protein 1)
- ASPH (aspartate beta-hydroxylase)
- BAX (BCL2 associated X, apoptosis regulator)
- BIRC2 (baculoviral IAP repeat containing 2)
- BUB1B (BUB1 mitotic checkpoint serine/threonine kinase B)
- CCNA1 (cyclin A1)
- CCNE1 (cyclin E1)
- CDK11B (cyclin dependent kinase 11B)
- CDK15 (cyclin dependent kinase 15)
- CDK8 (cyclin dependent kinase 8)
- CEP43 (centrosomal protein 43)
- CLTCL1 (clathrin heavy chain like 1)
- CSMD3 (CUB and Sushi multiple domains 3)
- CTBP2 (C-terminal binding protein 2)
- CXCL12 (C-X-C motif chemokine ligand 12)
- DDR2 (discoidin domain receptor tyrosine kinase 2)
- DNAH8 (dynein axonemal heavy chain 8)
- EGF (epidermal growth factor)
- ETV5 (ETS variant transcription factor 5)
- F8 (coagulation factor VIII)
- FES (FES proto-oncogene, tyrosine kinase)
- FLI1 (Fli-1 proto-oncogene, ETS transcription factor)
- FLNC (filamin C)
- FLT4 (fms related receptor tyrosine kinase 4)
- FN1 (fibronectin 1)
- FSCB (fibrous sheath CABYR binding protein)
- GCK (glucokinase)
- GRIA3 (glutamate ionotropic receptor AMPA type subunit 3)
- GUCY2C (guanylate cyclase 2C)
- HGF (hepatocyte growth factor)
- HIF1A (hypoxia inducible factor 1 subunit alpha)
- HIPK3 (homeodomain interacting protein kinase 3)
- HNF1A (HNF1 homeobox A)
- HSP90B1 (heat shock protein 90 beta family member 1)
- HSPA4 (heat shock protein family A (Hsp70) member 4)
- ILK (integrin linked kinase)
- INHBA (inhibin subunit beta A)
- ITGB8 (integrin subunit beta 8)
- ITPR2 (inositol 1,4,5-trisphosphate receptor type 2)
- KLK7 (kallikrein related peptidase 7)
- KMT2C (lysine methyltransferase 2C)
- KSR1 (kinase suppressor of ras 1)
- KSR2 (kinase suppressor of ras 2)
- LRP1B (LDL receptor related protein 1B)
- MAF (MAF bZIP transcription factor)
- MAML2 (mastermind like transcriptional coactivator 2)
- MAML3 (mastermind like transcriptional coactivator 3)
- MAP2K1 (mitogen-activated protein kinase kinase 1)
- MAP3K14 (mitogen-activated protein kinase kinase kinase 14)
- MARK1 (microtubule affinity regulating kinase 1)
- MCF2 (MCF.2 cell line derived transforming sequence)
- MECOM (MDS1 and EVI1 complex locus)
- MLLT3 (MLLT3 super elongation complex subunit)
- MTUS2 (microtubule associated scaffold protein 2)
- MYH11 (myosin heavy chain 11)
- MYO18B (myosin XVIIIB)
- NAV3 (neuron navigator 3)
- NCAM1 (neural cell adhesion molecule 1)
- NEK3 (NIMA related kinase 3)
- NIPBL (NIPBL cohesin loading factor)
- NOS3 (nitric oxide synthase 3)
- NPM1 (nucleophosmin 1)
- NPR1 (natriuretic peptide receptor 1)
- NR1H2 (nuclear receptor subfamily 1 group H member 2)
- NTRK1 (neurotrophic receptor tyrosine kinase 1)
- NTRK3 (neurotrophic receptor tyrosine kinase 3)
- PAPPA (pappalysin 1)
- PAX3 (paired box 3)
- PAX5 (paired box 5)
- PCP4L1 (Purkinje cell protein 4 like 1)
- PDE4DIP (phosphodiesterase 4D interacting protein)
- PGR (progesterone receptor)
- PIK3C2G (phosphatidylinositol-4-phosphate 3-kinase catalytic subunit type 2 gamma)
- PKN3 (protein kinase N3)
- PLAT (plasminogen activator, tissue type)
- PLPP5 (phospholipid phosphatase 5)
- PMS1 (PMS1 homolog 1, mismatch repair system component)
- PRKCA (protein kinase C alpha)
- PRKDC (protein kinase, DNA-activated, catalytic subunit)
- RB1 (RB transcriptional corepressor 1)
- RECQL4 (RecQ like helicase 4)
- RIOK3 (RIO kinase 3)
- ROR1 (ROR family WNT receptor 1)
- RPS6KA5 (ribosomal protein S6 kinase A5)
- SACS (sacsin molecular chaperone)
- SERPINB1 (serpin family B member 1)
- SIK2 (salt inducible kinase 2)
- SIK3 (SIK family kinase 3)
- SORL1 (sortilin related receptor 1)
- STK3 (serine/threonine kinase 3)
- STK31 (serine/threonine kinase 31)
- TAOK3 (TAO kinase 3)
- TEK (TEK receptor tyrosine kinase)
- TFG (trafficking from ER to golgi regulator)
- TGFB3 (transforming growth factor beta 3)
- TLK1 (tousled like kinase 1)
- TMEM123 (transmembrane protein 123)
- TNFAIP3 (TNF alpha induced protein 3)
- TOP2A (DNA topoisomerase II alpha)
- TP53 (tumor protein p53)
- TP63 (tumor protein p63)
- TRIM33 (tripartite motif containing 33)
- TRPM8 (transient receptor potential cation channel subfamily M member 8)
- TRPS1 (transcriptional repressor GATA binding 1)
- VEGFA (vascular endothelial growth factor A)
- VEGFC (vascular endothelial growth factor C)
- WNK1 (WNK lysine deficient protein kinase 1)
